Organism: Homo sapiens
Source: miEAA, NPInter precursor

microRNAs (1):
- hsa-mir-196a-2

microRNA set: CCNB1
